Organism: Homo sapiens
Source: Enrichr library GO Biological Process 2026
Set type: genes annotated to a Gene Ontology biological process
Resource: http://www.geneontology.org/

Genes (16):
- ADTRP (androgen dependent TFPI regulating protein)
- APOE (apolipoprotein E)
- APOH (apolipoprotein H)
- EDN1 (endothelin 1)
- F2 (coagulation factor II, thrombin)
- HS3ST5 (heparan sulfate-glucosamine 3-sulfotransferase 5)
- KNG1 (kininogen 1)
- PF4 (platelet factor 4)
- PROC (protein C, inactivator of coagulation factors Va and VIIIa)
- PROCR (protein C receptor)
- PROS1 (protein S)
- SERPINE1 (serpin family E member 1)
- SERPINE2 (serpin family E member 2)
- TFPI (tissue factor pathway inhibitor)
- THBD (thrombomodulin)
- VTN (vitronectin)

Gene set: Negative Regulation of Coagulation (GO:0050819)
